GO term: ubiquitin-protein transferase activator activity
Species: Candida parapsilosis CDC317
Database: Gene Ontology annotations
Description: Binds to and increases the activity of a ubiquitin-protein transferase.
Identifier: GO:0097027
Parent terms: is a enzyme activator activity; is a ubiquitin-protein transferase regulator activity
Aspect: molecular function
Evidence codes: IEA electronic annotation

Genes annotated directly (3):
- CDC20 (ubiquitin-protein transferase activating protein): enables, IEA
- CDH1 (Cdh1p): enables, IEA
- CPAR2_405650 (uncharacterized protein): enables, IEA
